positive regulation of toll-like receptor 8 signaling pathway (GO:0034161)
Homo sapiens, miEAA, GO Annotations indirect mature

microRNAs (150):
hsa-let-7c-3p, hsa-miR-106a-3p, hsa-miR-1185-5p, hsa-miR-122-5p, hsa-miR-1224-5p, hsa-miR-1227-3p, hsa-miR-124-3p, hsa-miR-1257, hsa-miR-1277-5p, hsa-miR-129-5p, hsa-miR-1297, hsa-miR-1304-5p, hsa-miR-1305, hsa-miR-130a-3p, hsa-miR-130b-3p, hsa-miR-130b-5p, hsa-miR-1468-3p, hsa-miR-146a-3p, hsa-miR-150-5p, hsa-miR-151a-5p, hsa-miR-15a-5p, hsa-miR-15b-5p, hsa-miR-16-5p, hsa-miR-181a-5p, hsa-miR-181b-5p,
hsa-miR-181c-5p, hsa-miR-181d-5p, hsa-miR-186-5p, hsa-miR-190a-3p, hsa-miR-192-5p, hsa-miR-195-5p, hsa-miR-199a-5p, hsa-miR-199b-5p, hsa-miR-19a-3p, hsa-miR-19b-3p, hsa-miR-202-5p, hsa-miR-21-5p, hsa-miR-215-5p, hsa-miR-216b-3p, hsa-miR-25-3p, hsa-miR-26a-5p, hsa-miR-26b-5p, hsa-miR-301a-3p, hsa-miR-301a-5p, hsa-miR-301b-3p, hsa-miR-301b-5p, hsa-miR-302b-5p, hsa-miR-302d-5p, hsa-miR-3115, hsa-miR-3135b,
hsa-miR-3140-3p, hsa-miR-3163, hsa-miR-3191-5p, hsa-miR-32-5p, hsa-miR-335-3p, hsa-miR-337-3p, hsa-miR-342-3p, hsa-miR-3605-5p, hsa-miR-3617-5p, hsa-miR-363-3p, hsa-miR-3652, hsa-miR-3666, hsa-miR-367-3p, hsa-miR-3679-5p, hsa-miR-3915, hsa-miR-3921, hsa-miR-410-3p, hsa-miR-421, hsa-miR-424-5p, hsa-miR-4262, hsa-miR-4272, hsa-miR-4282, hsa-miR-4295, hsa-miR-4304, hsa-miR-4325,
hsa-miR-433-5p, hsa-miR-4423-5p, hsa-miR-4427, hsa-miR-4430, hsa-miR-4440, hsa-miR-4465, hsa-miR-4496, hsa-miR-4512, hsa-miR-4524a-5p, hsa-miR-4524b-5p, hsa-miR-454-3p, hsa-miR-455-5p, hsa-miR-4653-5p, hsa-miR-4659a-3p, hsa-miR-4659b-3p, hsa-miR-4668-3p, hsa-miR-4670-5p, hsa-miR-4680-3p, hsa-miR-4689, hsa-miR-4797-5p, hsa-miR-497-5p, hsa-miR-4999-3p, hsa-miR-5011-5p, hsa-miR-503-5p, hsa-miR-504-3p,
hsa-miR-505-3p, hsa-miR-505-5p, hsa-miR-5089-5p, hsa-miR-5187-3p, hsa-miR-543, hsa-miR-545-3p, hsa-miR-548a-3p, hsa-miR-548ar-3p, hsa-miR-548at-5p, hsa-miR-548az-3p, hsa-miR-548c-3p, hsa-miR-548e-3p, hsa-miR-548f-3p, hsa-miR-548l, hsa-miR-548n, hsa-miR-548p, hsa-miR-5571-5p, hsa-miR-5582-3p, hsa-miR-5585-5p, hsa-miR-5680, hsa-miR-596, hsa-miR-619-5p, hsa-miR-624-3p, hsa-miR-629-3p, hsa-miR-641,
hsa-miR-646, hsa-miR-6501-5p, hsa-miR-6504-3p, hsa-miR-6508-5p, hsa-miR-651-5p, hsa-miR-6513-3p, hsa-miR-653-3p, hsa-miR-6776-3p, hsa-miR-6778-3p, hsa-miR-6790-3p, hsa-miR-6814-5p, hsa-miR-6838-5p, hsa-miR-6858-5p, hsa-miR-6875-3p, hsa-miR-6885-3p, hsa-miR-7159-5p, hsa-miR-744-3p, hsa-miR-7703, hsa-miR-7844-5p, hsa-miR-8066, hsa-miR-8067, hsa-miR-92a-3p, hsa-miR-92b-3p, hsa-miR-95-5p, hsa-miR-99a-5p
